Structure: B.arapaav
Species: Caenorhabditis elegans
Database: WormBase anatomy annotations
Description: post-embryonic cell of pedigree B.arapaav
Identifier: WBbt:0007064
Parent terms: is a apoptotic cell; is a post-embryonic cell; is a proctodeal cell

Genes expressed here (4):
- ced-3 (Cell death protein 3 subunit p17): WBPaper00049679
- egl-1 (Programmed cell death activator egl-1): WBPaper00049679
- evl-20 (ADP-ribosylation factor-like protein 2): WBPaper00049679
- lin-29 (C2H2-type domain-containing protein;Zinc finger transcription factor lin-29): WBPaper00003403
